# PMC3874167-supp Gkt849 Supplement Table S2.xls-HPV E7 DREAM-Unnamed 3 KCNIP3

Organism: Homo sapiens
Source: Enrichr library Rummagene transcription factors
Set type: gene sets mined from supplementary tables of open-access papers
Resource: https://rummagene.com/

Genes (14):
- PTTG3P (pituitary tumor-transforming 3, pseudogene)
- TTK (TTK protein kinase)
- RRM2 (ribonucleotide reductase regulatory subunit M2)
- TOP2A (DNA topoisomerase II alpha)
- PTTG2 (pituitary tumor-transforming 2)
- PRC1 (protein regulator of cytokinesis 1)
- TRIP13 (thyroid hormone receptor interactor 13)
- ZWINT (ZW10 interacting kinetochore protein)
- TK1 (thymidine kinase 1)
- PTTG1 (PTTG1 regulator of sister chromatid separation, securin)
- SHCBP1 (SHC binding and spindle associated 1)
- UBE2C (ubiquitin conjugating enzyme E2 C)
- RACGAP1 (Rac GTPase activating protein 1)
- TPX2 (TPX2 microtubule nucleation factor)

Study: PMC3874167
